Gene list: Regulation of Endopeptidase Activity (GO:0052548)
Species: Homo sapiens
Database: Enrichr library GO Biological Process 2026
Set type: genes annotated to a Gene Ontology biological process
Resource: http://www.geneontology.org/

Genes (11):
A2ML1, CRB2, FETUB, PRELID1, PSENEN, SERPINB1, SERPINB13, SERPINB8, SPOCK3, TIMP1, VSIR
